# CCACCA tRNA nucleotidyltransferase activity

Organism: Mus musculus
Source: Gene Ontology annotations
Aspect: molecular function
Evidence codes: IEA electronic annotation; ISO sequence orthology; ISS sequence or structural similarity

Catalysis of the reaction: a tRNA with a 3' CCA end + 2 CTP + ATP = a tRNA with a 3' CCACCA end + 3 diphosphate.

Genes annotated directly (1):
- Trnt1 (tRNA nucleotidyl transferase, CCA-adding, 1): enables, ISS; IEA; ISO

Identifier: GO:0160016
Parent terms: is a cytidylyltransferase activity; is a catalytic activity, acting on a tRNA
